Organism: Homo sapiens
Source: miEAA, miRTarBase mature

microRNAs (129):
hsa-miR-3141, hsa-miR-6885-5p, hsa-miR-6873-3p, hsa-miR-654-5p, hsa-miR-324-5p, hsa-miR-6766-5p, hsa-miR-5582-5p, hsa-miR-24-1-5p, hsa-miR-9500, hsa-miR-6133, hsa-miR-128-1-5p, hsa-miR-6762-3p, hsa-miR-124-3p, hsa-miR-3918, hsa-miR-4739, hsa-miR-6781-5p, hsa-miR-328-5p, hsa-miR-6869-3p, hsa-miR-4756-5p, hsa-miR-4303, hsa-miR-3064-5p, hsa-miR-363-5p, hsa-miR-4665-5p, hsa-miR-4525, hsa-let-7g-3p,
hsa-miR-4747-5p, hsa-miR-6742-5p, hsa-miR-6752-3p, hsa-miR-1321, hsa-miR-149-5p, hsa-miR-4483, hsa-miR-6883-5p, hsa-miR-3184-5p, hsa-miR-6089, hsa-miR-6745, hsa-miR-149-3p, hsa-miR-6845-3p, hsa-miR-6504-5p, hsa-miR-223-3p, hsa-miR-4706, hsa-miR-4488, hsa-miR-1237-5p, hsa-miR-4722-5p, hsa-miR-6758-5p, hsa-miR-6761-3p, hsa-miR-6769a-5p, hsa-miR-3144-5p, hsa-miR-6809-3p, hsa-miR-1914-3p, hsa-miR-4498,
hsa-miR-516b-5p, hsa-miR-5010-5p, hsa-miR-765, hsa-miR-625-5p, hsa-miR-6833-3p, hsa-miR-1199-5p, hsa-miR-384, hsa-miR-4734, hsa-miR-604, hsa-miR-6769b-5p, hsa-miR-4697-5p, hsa-miR-4294, hsa-miR-5194, hsa-miR-5580-5p, hsa-miR-506-3p, hsa-miR-541-3p, hsa-miR-4510, hsa-miR-6515-5p, hsa-miR-483-5p, hsa-miR-6738-5p, hsa-miR-1288-3p, hsa-miR-6856-5p, hsa-miR-6804-5p, hsa-miR-128-2-5p, hsa-miR-6789-3p,
hsa-miR-6746-5p, hsa-miR-6807-5p, hsa-miR-92a-2-5p, hsa-miR-5196-5p, hsa-miR-4492, hsa-miR-3910, hsa-miR-5001-5p, hsa-miR-6846-3p, hsa-miR-6785-5p, hsa-miR-3648, hsa-miR-6825-5p, hsa-miR-296-5p, hsa-miR-3202, hsa-miR-4749-5p, hsa-miR-155-3p, hsa-miR-6751-3p, hsa-miR-4685-5p, hsa-miR-647, hsa-miR-744-5p, hsa-miR-4768-5p, hsa-miR-1275, hsa-miR-4728-5p, hsa-miR-941, hsa-miR-7113-5p, hsa-miR-423-5p,
hsa-miR-874-5p, hsa-miR-762, hsa-miR-6130, hsa-miR-1249-5p, hsa-miR-3169, hsa-miR-1293, hsa-miR-6797-5p, hsa-miR-6748-5p, hsa-miR-615-5p, hsa-miR-6801-3p, hsa-miR-3714, hsa-miR-6129, hsa-miR-6127, hsa-miR-6837-5p, hsa-miR-24-2-5p, hsa-miR-6810-3p, hsa-miR-7150, hsa-miR-4788, hsa-let-7a-2-3p, hsa-miR-1179, hsa-miR-3685, hsa-miR-4797-5p, hsa-miR-6882-3p, hsa-miR-212-5p, hsa-miR-6840-3p,
hsa-miR-25-5p, hsa-miR-7160-3p, hsa-miR-139-3p, hsa-miR-6756-5p

microRNA set: NFIX
